# BIM-BCL-2 complex

Organism: Homo sapiens
Source: Gene Ontology annotations
Aspect: cellular component
Evidence codes: IBA biological aspect of ancestor; IDA direct assay

A heterodimeric protein complex consisting of BIM and BCL-2, members of the Bcl-2 family of anti- and proapoptotic regulators.

Genes annotated directly (1):
- BCL2L11 (BCL2 like 11): part of, IDA PMID:21671007; IBA

Identifier: GO:0097141
Parent terms: is a Bcl-2 family protein complex
